PMC9313491-ADVS-9-2201436-s004.xlsx-Astrocytes-Supplementary Table 4 Genes Up-Regulated In Astrocytes Under Tri-Culture Conditions Relative To Mono-Culture
Homo sapiens, Enrichr library Rummagene signatures

Study: PMC9313491
Set type: gene sets mined from supplementary tables of open-access papers
Resource: https://rummagene.com/

Labelled up (1947):
CSF1 QTGAL HRH1 BMP6 NUDT2 AAMDC PACS2 CCDC68 HMOX1 TSPAN15 DCAKD HOXA7 DHTKD1 NCOR2 RASSF3 CAVIN2 UBA7 APOL4 TMEM260 COQ2 MRPL24 NABP1 ULK3 F3 SKIL
FLI1 TMEM217B MRPL33 ROBO4 LRRC8B IL4R TCIM ECI2 HSPB8 S1PR1 JUN ARHGAP24 TFEC MYL12B CCN2 RHOBTB1 SLC12A4 GGT5 FBRSL1 FOSL2 NBDY TMEM14EP TGM2 TCIRG1 XXYLT1
TRIM25 MSRB3 IMMP2L AEBP1 PROCR FAM124A VAMP8 EEF1AKMT3 FADS3 PIPOX ARHGEF28 PARVA UBQLN1 SLC4A11 TMA16 ABCD1 ABI3BP DNAL4 UBE2G2 PRKCE STIM1 L3HYPDH AKR1C2 INHBA DNAJA4
VPS13D TMEM42 GLMP MARCHF3 TM6SF1 CRYBG1 STBD1 CAMKK2 GLB1 FSTL3 GPSM3 ENPP1 CXCL1 SLC35C1 TMTC4 VAMP3 TRIB1 KLF9 MGST2 MTX2 TMEM150A ACOT11 VWF TNFRSF14 GBP2
COX7A2L CRLS1 LOXL2 TAGLN TCAF2 BOLA3 ACKR3 DNAJC1 DRC12 KCNS3 MLLT6 POLR3C NR3C2 PICK1 SH3TC1 SLC43A2 CARD10 TNFRSF1A PRKY COMMD7 RGS11 PRSS2 BST1 PPM1F POLR1H
DIPK2B CDH5 ITGA2 CXCL2 ANKEF1 EPAS1 NRCAM MYO1E CD55 LRRC8C PTPN22 ADGRL4 SREK1IP1 MTSS1 AMBRA1 GLO1 LPAR6 APOL1 PTPRJ PPP1R10 EIF2AK4 MAPKAPK3 EPB41L3 BMI1 SMAD6
KCNAB3 FRMD3 TBC1D2 TRIM47 TRNP1 RECK TM4SF1 BCL3 LYL1 ETS1 ENO3 DPP7 ARSA BACH2 SNX10 FGF16 CTDSPL HES5 SLC25A22 LMBR1L ANKRD28 CCBE1 MMP15 SLC44A2 BMP4
LY75-CD302 FSTL1 PHTF1 PIR ANK3 SPRYD3 TRAF6 KLHL4 NIBAN2 SACK1G LTBR PTPRM AKR1C3 ZDHHC12 MDFIC SELENOP CLDND2 MEX3B SORBS3 DPM3 KLF10 MYL12A FAM124B HTATIP2 GAB2
OAS1 SIGIRR VARS2 PCGF5 SAMD5 CMTM8 NAV2 RBCK1 SUPT3H SNRPA ATL3 DBNDD1 IFNGR2 MAN2B2 TNFSF4 LETM2 DENND5A FAM114A2 FBXL2 HS3ST3B1 NEDD9 FOCAD AKR1C4 KRT7 SP140L
GATA3 MANBAL GATA2 RTCA TBC1D9 ADGRA2 MSH3 DHFR2 MALL NFKB1 ZNF366 NINJ1 PDGFB AMOTL2 SMARCA2 LY75 HAPLN3 CFD IFI44L MYPN ITPR1 TMEM217 NEU4 MICAL1 MICB
NR4A2 MRPL16 PRXL2A DUS1L GPR137B RASGRP3 NR4A1 MKS1 B4GALT2 CDH1 TMBIM1 RTL8B TNS2 IMPACT HAUS7 ECH1 DPYSL3 FOXC2 ACSL6 DGKE MT3 ADSS2 GRAPL RIN3 PLXND1
SIPA1 OGFRL1 PSPC1 HS3ST1 FLYWCH2 MAP3K7CL ITGB3 HDAC6 PHF11 FRMD4A ANKRD1 PLAU SMIM29 ZDHHC8 COL13A1 FOXP1 TFPI KBTBD11 VPS25 GBX2 PLEKHM1 TMEM132A LDHC CAPN1 PHLDB2
GXYLT1 SLFN13 RUNDC3B RPL39L PDGFD NNMT NDUFAF2 EFNA1 NMI AADAC TRPM4 SSH3 CPSF1 GIMAP6 SYNM PHLDA2 RARB ZBTB16 MIGA1 FXYD5 GDF6 HEXD RFT1 STEAP3 MICOS13
MIF4GD ARHGAP18 CSF2RB STING1 ANO10 FAM241A CNTNAP3B TMEM14C TXNIP EIF3J B4GALT6 ARPIN JUP DCLK1 LDLR ZNG1C MYO10 VWA5A DDX60 ACER3 ECM1 EXT2 RGS10 SCARF1 IFTAP
MCL1 CLEC1A B4GALNT3 GATM MKNK1 OAS2 P3H3 ATXN1 SMIM19 PDE3A DIPK1C NUDT17 NFIX COL4A6 LRP8 TRIM7 EDIL3 ZNF841 MMRN1 NRP1 NMT2 RAB11A TEAD2 DERA ARHGEF10
SCX PDLIM4 MBNL2 RFTN1 HIPK3 SNED1 XKR8 MARCHF4 LAMC2 ANKRD6 KPTN VPS51 AHR PALM2AKAP2 EPHB2 GPR143 TMEM62 NDUFA3 LIPG F11R PLAC9 HOXB7 CEBPD SOCS3 KLHL5
IL33R ZEB1 HOXA11 GPR17 ST3GAL1 PLSCR4 CYB5D2 RGL2 SLC47A1 STON1 PRXL2B NAGA JCAD PTGIS ITPKC PDLIM5 CFLAR RGS4 PLA2R1 TNFRSF1B MCMDC2 CGNL1 LHX6 KLHL42 NOS3
UGCG SLC38A3 BNC2 CHSY3 SOX7 ITGA6 SNX5 LIMD1 SLC25A37 MIPOL1 TPRG1L PDE4B RHBDF2 TRPV4 NIPAL2 RBM12B STOM APOBEC3G LGALS9C RRAGA RAB11FIP5 RAI1 COL4A1 XKRX PERP
PIGZ NCSTN S100A9 SLC43A3 VCAM1 LETMD1 SNX33 FLRT2 MAGEH1 BST2 LDAF1 USP18 NDN FAM43A CHTF8 CNTNAP3C EVC2 PRR11 TMEM171 CCDC69 PARD3B TCEAL8 TRIM34 TST IGFBP4
LEPROT COL12A1 SLC25A32 ELL2 ASB9 ITPR3 KRT18 RGS5 MTHFD2L UBA1 RBIS FAIM TRAPPC6A NLRP2 MGP ELFN2 MTARC2 DNAAF10 PTGS2 STK25 SMOC1 VPS35L JAG2 PTP4A3 KLF7
GNPTG EVA1C RAB3B XPNPEP3 PLCB1 INTS11 TNFRSF10A HEBP1 DAW1 CASTOR1 SAA1 NUMBL TSHZ3 ZBTB47 NMU TPM2 TACC2 CCNA1 CAT TMEM255B CMIP ELK3 TRIM3 ARB2A DHRS4L1
SCN1B GNPNAT1 SHISA5 EVA1A INF2 ABCB6 PKN3 GMDS ATP6V1E2 CDH13 SERPINB6 MYADM PIP4K2A NRIP3 SUSD6 CCDC190 SERINC2 ZBTB38 ST6GAL1 HOXD1 PLEKHF1 PRKAR2A LGALS9B ALDH1A2 SUSD5
CCDC9B MID2 CPPED1 PLGRKT LTBP1 SHISA3 CFH PPA2 WDFY4 CLCN4 GTF2H5 ABLIM1 GRK4 SLC75A1 MYLK2 CNOT6L CTSO LY96 RBM7 B4GALT1 SLC45A3 THBS1 SCN1A TMEM256 TNFSF12-TNFSF13
POLD2 SULF1 PIGN IRF1 SHE IL15RA TRAM2 CFAP68 PBLD B4GALT7 SLC20A2 SERPIND1 PPP2R1B MYCT1 PTGIR ACO1 FKBP5 ZNF436 ADRB2 POLR1E NREP PCYOX1L SMPD1 TEK LY6G5C
MGAT4A HDAC5 NECAB2 PCDH8 DNMBP SYNJ2BP LHFPL4 LDLRAD4 NQO2 SMTN THAP2 GLRX JAK1 GSDMD RASGRP1 SRPX MYL9 SCN3A PLXNA2 TUSC3 CD2AP ANAPC2 CLEC14A THNSL1 DGCR6L
CLU DHRS4L2 CABCOCO1 SSC4D PIGP FCHSD2 CFAP263 MT1X DTX3L COQ8B SERPINE1 SLC1A1 JUNB CNRIP1 KDSR MICA APOBEC3H TNIK ERG TLR4 PLEKHG5 SLC39A4 KLHDC4 DNAJC15 LRRC40
RASA3 MYORG MFSD2A ICAM2 TPST1 LRFN4 RNASE1 FBLN5 GPAT3 PLCB3 TOX2 ESM1 L3MBTL3 FYCO1 ZSWIM6 CD93 ABHD14B PSMG4 EDN1 MZT2B ARHGAP22 PIK3CG DNAJB1 AGPS CEP126
MGLL ENG SCRN2 DOCK8 ESAM SH3PXD2A WDR70 ERMP1 RRBP1 ATP1A2 SLC25A20 NHSL2 USHBP1 FAM234A MRPS21 RNF135 CPNE8 NOL6 P3H4 COL5A2 NOTCH4 COL5A1 ZC3H7B YBEY CTSA
MED30 SIAE TARDBP VAV2 TNFSF12 BABAM2 TGFBR3 KLHL36 NLRC5 COL4A5 TTLL3 RAC2 GIMAP1 PALMD CPT1C KCNC4 EPHB6 PRSS3P2 KRT8 INSYN2B PDIA5 UBTF METAP1D SLC38A5 SCOC
GAS2L1 ZC3H4 TNFRSF10B ADD3 RHOB TRMT13 SHB CEP85 HGSNAT POLB DNAJC4 TOR4A FAM110D LPXN EEF2K NIPSNAP3B SPR PWWP2B XYLT2 PPP1R3B PRDX6 DDHD1 KLF6 PUDP TICAM1
AGTRAP DIS3L PIK3R1 SWI5 COPS4 TMEM35B ZNF609 NMRAL1 MCC SGMS2 RELN TPRG1 ACTR1B RGCC MRPS14 KLF11 FURIN SPRING1 SMIM30 FARSB TMEM98 ANXA7 MAML3 OSBPL5 ZNG1F
TSPAN6 RGS3 EOGT TMEM134 ACBD4 CALCRL SP140 CTHRC1 CTDSP2 CAVIN3 S1PR4 P4HA3 NSMCE4A RBMS2 ATP2B4 COPZ2 NAV3 ME2 ABL2 CDH10 HYI YDJC MATN3 ECHDC2 KRT19
MMP11 PLAGL1 SH3D19 ECHDC3 REC8 RASD1 PRSS36 TAF10 SMARCAL1 COPS8 ITGAV ACADS PRUNE2 VPS52 TKFC FHOD1 ADPRH ITPRIPL2 SH3BGRL2 MGST1 NOC3L EFEMP2 COL18A1 SEMA6C IGDCC3
TLL1 RNPEPL1 LAPTM5 MCTP1 ALDH18A1 DLC1 DHFR CD151 SMAGP CABIN1 WSCD1 PRRG1 CEMIP2 RPS6KA3 PARVB FN1 ARHGAP21 TMEM14DP BLOC1S1 LOX BMAL2 TOX HEBP2 MEF2A NOX4
LOXL1 AKAP7 CNTNAP1 CDCA7L SLC25A24 SERPINB1 TACSTD2 SLC10A3 SLC44A1 SUN2 RABGGTA CCN1 PDGFA SLN STON1-GTF2A1L SP110 TMEM220 DHRS9 MLXIP SOX18 TAMALIN KIF9 CCDC85A BMPR2 ZNF836
CEP41 IQSEC2 SAA2 HPCAL1 GORASP1 CARM1 SKAP2 PLEKHG4 LIMS2 DHRS11 PLPP2 ERLIN2 GPAT2 IRAK3 DENND3 MMP10 SELENBP1 TCAF2C RAPGEF4 SIRT3 NPB HOXA10 NEK6 RAB3D MARCHF2
CMSS1 DUT PLA2G4A ANXA11 CALHM5 NPTXR SH3BP2 DAB2 CNTNAP3 INKA1 TXNDC11 PTRH1 PFAS GBP1 PHLDB1 ASAP3 SLC47A2 QPCT SNCG ACADVL SLC12A7 SH2B3 ZXDA PROSER2 STAT3
LMAN2L ARRDC2 KANK3 MGAT5 SLIT2 MRPS33 ATG4A SCFD2 CDC42EP5 PRR13 CDYL2 SIRPA FAHD2B DUSP1 IER5L UACA ITGA3 BCAR3 POMT1 FAR2 RTL8A PEMT XRRA1 CDKN2A UBALD2
MYBBP1A P2RY2 AXL INPP5D TINAGL1 SLC20A1 EPHX4 LRRC3 LTBP2 SSBP4 ABI3 ANKRD34B PET100 GFOD1 INO80C ENTPD5 ADAMTS4 ERP27 STEAP1B MMRN2 PARP9 MEI1 OCIAD2 TNS3 PLEKHO2
QSOX1 EFTUD2 KSR2 ANTXR2 WDFY3 CADPS2 COX7A1 NPC2 IFITM2 FKBP10 FCSK ANXA3 SPHK1 FBXO17 CYP27A1 ROR1 MMP28 B3GNT8 OSTF1 MAN2A1 STC2 RTN4R PLSCR3 NFATC4 ARL6IP6
PLIN2 GSTZ1 LIMD2 ECSCR CLIC3 USP53 PLOD3 FRMD4B ERC2 PSTPIP2 SLC11A1 RASGEF1A MOV10L1 RRAS NDRG2 VILL SPIDR ARHGEF15 SPATA20 RILP TMEM44 IL18BP SPATA18 IFT43 GBGT1
STPG1 SAT1 SLC41A3 SLC48A1 NPTX2 ZCCHC10 TNFAIP3 MAST4 SRPX2 NOTCH1 TUG1 TNFAIP1 FOSB THOC7 GBP3 CD274 AKR1C1 EFHD2 HES1 PTGFRN SYCE1L GAB4 TCEA3 LOXL4 FAHD2A
GALNT1 OTOGL PTGER4 METTL5 ANAPC5 BOK RAPGEF3 DOCK2 TBC1D2B ZNF267 FKBP11 GAL CD68 A4GALT GMIP IER3 TRIM69 TNFRSF10D PLBD2 PGGHG ATF7IP2 KIFAP3 KLF13 PRKAR1B MSANTD3
KLF2 LRRC20 PSRC1 MANSC1 KRT80 SMIM20 FES HOXA4 SVIL NTN4 COG7 STARD8 KDELR3 APOBEC3D NIPSNAP3A LXN GALK1 BBOX1 HACD4 BMX PLAUR TMEM204 RANBP17 COMMD3 ABI1
SMYD5 ALX1 TRDMT1 TBX18 SAMD9L SNAI1 NLRP7 APLN PDE7B MT2A HMCN1 SHANK3 CD109 TMEM156 HEMK1 MGARP RHPN2 DNAAF9 ANKRD29 ST8SIA4 MPP4 TJP2 STYK1 MRPL41 INAFM1
MPZL2 ADGRG1 EPS15 TMEM91 ERG28 PDE8A PIGT AACS SNCA EGFL7 MAPK3 TOM1 TMCC1 PRR5L PCF11 PUS1 HLX GNB4 TANGO6 PSMD10 OGA TIPE1 PRORP ADAMTS6 SLITRK4
PARP12 UQCC5 DNAJC11 SFXN3 TRPV2 DKK3 GFAP MFAP2 HOXB8 TEAD4 LSM6 NNAT SCRIB ZFAND1 MS4A6E TUBA1C NRSN2 SAMSN1 TMEM164 PDE6B SYNGR2 TRIP6 PTGS1 PTPRB RIN2
MZT2A TXK MGMT S100A13 ADA MIDN FZD6 CASP5 IGFBP6 SEL1L3 GDPD5 NMRK1 RAB1B SLC66A3 LRP3 GID4 RUSC2 HIC1 HELZ2 IGSF23 STEAP1 APOL3 ID1 MMP14 RHPN2P1
ZNG1B POMT2 UBA3 FAT4 PRKX NFE2L3 PTGR1 PYURF ACAD9 VEGFC TRIM38 SH3RF3 CCNE1 LRBA UHRF2 RETSAT GABBR2 TSKU LPCAT4 NAALADL1 KDR PREX2 ABCA3 ARHGDIB VANGL1
NIPAL1 RAB1C PKP2 DUSP22 PBX2 ZMIZ1 CEP68 GLB1L SETD7 PIK3IP1 SLC17A9 KIF13A CBR1 TARS2 MECR TFCP2 FGD4 MAP3K20 LGALS9 ANO6 SP100 TZMP1 STK26 ESYT1 POLR1F
ZDHHC21 HADH RPS6KA4 APOL2 ZFP36L2 PLAT NEIL2 GCNT1 ELF4 C1QL1 CAD LTBP3 SLC16A5 ME1 SDSL FAM174B CDC42EP1 IL13RA1 MSRB2 SYNE3 CAV2 AHNAK2 NFKBIA IMPDH1 MEGF6
LTF PPP1R13L MPZL3 IQSEC1 GNGT2 LAMB1 OGFR ATPAF1 SLC16A3 PLP2 SEMA3D SLC8B1 DYSF CARD19 HSPA12B GRIN3B COMTD1 HMOX2 HMGA2 TBC1D30 KLHDC9 MED16 ROM1 P2RX4 GIMAP8
ZFPM2 ZNG1E PLSCR1 GM2A PODXL TMEM154 PPIP5K1 BACE2 BET1L SLFN11 HMGCL CROCC RTL8C CHCHD10 APOBEC3F HS6ST3 HCFC1R1 IGF2BP1 ULBP1 ZFP36 XTBD1 MTCL1 HHIP ANGEL1 CHD3
MYO1B CSTF3 N4BP3 SLC35F2 ABLIM3 NSMCE1 LRRC32 STAB1 DOCK6 FAM107A SPAAR MOB3C TMEM192 TTC4 LDLRAP1 HPSE PACS1 GAS6 CCS MAP3K6 POLR2L HRCT1 COL8A1 BZW2 FOXO1
SLC25A25 LAMP3 MEAK7 NET1 APOC1 GASK1B PGF CD74 EMC2 CSPG5 EPB41L4A MPP1 VRK2 FOXO3 ARHGAP29 MEF2D RSPO3 MVP PECAM1 SEMA6B LYPLAL1 CCDC88B GPX7 ADAT2 IL17RA
ISOC2 PVR CARD11 ITGA10 BHLHE40 ANGPTL4 TRAF3IP2 ARAP1 POLRMT MAFF APC2 MTCH1 LGMN KIAA1549 MYOF IFI27L1 BTG2 ART4 PCDHB12 HOXD3 SLC15A4 RASIP1 CHST14 ALDH1B1 ALPK3
NYNRIN CAPG GPRC5A FLT3LG ADTRP PEX6 MOV10 DNAJB4 CEBPZOS RIPOR1 ZNF827 SEMA3F MMP7 POLR3GL GDPD2 IFITM3 GMPR HOXD8 ZNF185 RBMS3 ESD GCN1 GGACT ANGPTL2 FABP4
GIMAP4 FLT1 CLDN11 PYCARD CCDC159 NUDT8 SEC14L2 SOX17 RASSF4 GSDMC GBA1 PML TAL1 DEPP1 DNASE1L1 PRICKLE3 DDOST TMEM88 DGCR6 DHRS4 ICA1 TNS1 ADAMTS7 GLTP STXBP2
LZTR1 RNF152 GALNT6 TCN2 CXCL3 HPDL HCLS1 GBE1 NDUFB1 MYO1D ERF PMAIP1 COL16A1 FBN1 NTSR1 CZIB TNFRSF25 DMAC1 KCNMA1 RHOD IFI27 ROBO3 TSTD1 SLC10A7 VAMP5
PHACTR1 NIT2 MRPL55 ITSN2 SNAPIN FERMT3 TTC32 ELL CEP290 SHROOM4 MS4A6A SLC9B2 CLMN ATF3 PAQR6 SBNO2 LRIG1 TBCE MEDAG FIG4 AKR1E2 LYRM7 SCARB1 STX11 HSD17B12
PCBD1 CTIF SGK1 ARHGAP27 RNF213 PLEKHF2 SLC25A43 HOXD9 PYHIN1 COA6 ARHGEF17 PPM1M DHRS1 SLC29A3 GRPEL1 BAG3 HDAC7 APBB1 EYA3 CTBS MDFI ZXDB TTC7A GIMAP7 FAM114A1
SPSB1 TBKBP1 SELENOM LEFTY2 TPRA1 DGKH STN1 VEPH1 THBS4 MEF2C FGD5 SIPA1L3 RCN3 MLKL ST6GALNAC4 BGN SLC27A5 ATRAID MMP17 RCCD1 ARFGEF3 RBFA SIGMAR1 CD9 HOXA3
RNF212 FAM20C ACSS2 CTSL NADSYN1 TRIM59 HHEX SAP30BP ULBP3 EMCN NUDT18 FGFRL1 PDLIM2 LGALS1 CCRL2 ACVRL1 SHTN1 ADK ARHGEF6 PDCD1LG2 SLC35E4 BAK1 GRAP ITGB4 MIMS2
S100A16 C1QTNF6 TCTA PAQR3 PPP1R42 FABP5 ZBTB20 ZDHHC24 IPO11 SLC9A7 ITGBL1 MAP1LC3A KCNK6 APOBEC3B HTR1D IFFO2 HECW2 ANXA6 GARRE1 EHD2 IFT57 ETNK2 THBD MSH5 NQO1
SH2D3C CYYR1 SRGN PDCD11 PLCD3 PCBD2 GADD45B TIMMDC1 CARD6 ATP8B1 CTSZ CHST1 PEAR1 EXOSC1 CISD3 TP53I11 QDPR NOD1 DUSP23 SMARCD2 CD99 GSN AGPAT2 EXOC6B ULK2
FLNC SCARA3 CA11 ARHGAP10 FAM50B USP41P HSD3B7 ENGASE TECPR1 DOCK7 MECOM ADGRG6 PTPN18 BLMH FUOM IMPA1 CCIN ULBP2 PLXNB1 TFEB ATF6 CRYL1 PRSS3 ANXA4 HOXA9
VSIG10 HOPX OSGIN1 SERTAD4 PMEPA1 FABP5P3 GYG1 TSPAN17 TIMM17B SOCS6 H6PD KIAA0040 JOSD2 SEMA4B STAT6 TMEM14B FLNB ARRDC4 ATOSB ERLIN1 MLIP ZC3HAV1 MCTS1 STAT5B EML3
IGFBP7 STYXL1 GATA6 TMEM123 VSIG1 EFEMP1 SPA17 CTXN1 SULT1B1 NDUFAF3 BCAT2 TNFRSF10C BNC1 ABCC1 IL6 NELFE ATP9A UBAP2 DRAM2 TESMIN EIF2D DNPH1 PLPP4 PRKAG2 MRPL40
FZD4 SORBS2 CCDC188 CTSF PCDHGA8 GEMIN8 DKK1 H2AJ EXD2 STYX GTF2E1 ADNP2 HSPG2 NAPRT NFKBIZ SPOCD1 FNBP4 CLDN14 THEM4 HAGHL GNAQ CRTAC1 NUP93 EFNA5 DLG5
DDHD2 BCL6 CLDN5 ARHGAP23 TAX1BP3 PCDHB11 IMMP1L ASAP2 ATOH8 GNPTAB SFR1 MEX3D CERCAM FHIP2B CST3 WIPF1 GLYCTK KLHDC1 POFUT1 SLC29A4 SYTL4 FLT4 MICALL2 SH3BP5 PMP2
MPP3 FCGRT CPT1A RUNX1T1 CRACR2A KIAA0930 PHETA2 MAOA CMTM7 GPR155 TMEM233 DNAH5 SPESP1 RNF103 VPS33B SNX9 TRAPPC1 TMEM54 FARS2 C1RL SUMF1 ZNRD2 SERPINB9 PRKCH HEG1
WBP1 ID3 DGLUCY MAFK PITPNM2 IFI27L2 IFI44 NEGR1 CMTM3 TM7SF3 DHRS7 PLK3 TGFBR2 KCTD15 ODF2L DERPC PSME1 USP12 RPP25 CTSV SLC25A28 SESTD1 PWWP3A PEX1 CFAP57
CASP4 TPPP3 MLLT11 POLD4 UBE2E2 MARVELD1 HOXA5 TBX1 WBP1L PIEZO1 PTPRF VWCE FAM3A RIOX2 TCTN3 ZNG1A HIKESHI TIE1 MLLT10 RAB43 SYNPO ODAD2 MET MSMP FBXL5
LY6K TMLHE CMTM5 PLXNA4 SMCO4 MPI SLC37A1 DOCK9 TMCC3 C1GALT1 DESI1 ACSL4 LRMDA ZFYVE21 TIPE3 RAMP2 PRSS1 ACAA2 NMD3 CHRNE NID1 LATS2 GMFG SHC1 COMMD3-BMI1
CEP170B ADAMTSL1 LTBP4 CGAS NHERF2 PRSS23 GPR4 BFSP1 MTMR11 RELL1 ABHD15 ARID5A STAT5A RP2 TBC1D16 ARHGDIG ZC3H3 TANC1 SLC19A1 OPN3 FAAP100 ATP13A2 VMP1 KRCC1 MICAL2
ZNF469 HES2 LIME1 NRG1 SPACDR DNPEP MAT2B LRRK1 VSIR MROH1 LST1 CLEC11A RNF144B MRO CENPB FOSL1 MTLN CFI PIGS HPS1 ST6GALNAC3 NBEAL2 VPS54 TLR6 YBX3
PTBP3 IRF9 PHEX MFNG RABGAP1L SLC29A1 SGIP1 ADCY4 PPP1R16B LIMK2 WSB1 ANPEP MYRIP CCR10 NRARP PARP4 RAB34 COL27A1 NAGS TNFRSF21 COA5 ZDHHC1 MNDA KIF27 NRXN3
KLHL6 LNX1 BCL6B HTR2B THSD4 BLVRB PAPSS2 ZFP69 HAUS4 NOTCH2 SRF ABRAXAS1 SMAD3 NT5E BBS2 NEK3 IKBKE POLR3G OASL ADCY3 KRT15 DYNLT5
